cellular response to 1-oleoyl-sn-glycerol 3-phosphate
Homo sapiens, Gene Ontology annotations

Any process that results in a change in state or activity of a cell (in terms of movement, secretion, enzyme production, gene expression, etc.) as a result of a 1-oleoyl-sn-glycerol 3-phosphate stimulus.

Identifier: GO:1904566
Synonyms: cellular response to 1-oleoyl lysophosphatidic acid; cellular response to LPA; cellular response to lysophosphatidic acid; cellular response to oleoyl lysophosphatidic acid; cellular response to oleoyl-L-alpha-lysophosphatidic acid
Parent terms: is a cellular response to lipid; is a cellular response to oxygen-containing compound; is a response to 1-oleoyl-sn-glycerol 3-phosphate
Aspect: biological process
Evidence codes: IEA electronic annotation

Genes annotated directly (1):
- LPAR1 (lysophosphatidic acid receptor 1): involved in, IEA
